# buprenorphine

Organism: Homo sapiens
Source: DrugCentral

Targets (5):
- KCNH2 (potassium voltage-gated channel subfamily H member 2): pIC50 5.1; ion channel
- OPRD1 (opioid receptor delta 1): antagonist; pKi 8.07; gpcr
- OPRK1 (opioid receptor kappa 1): antagonist; mechanism of action; pKi 9.01; gpcr
- OPRL1 (opioid related nociceptin receptor 1): pKi 7.11; gpcr
- OPRM1 (opioid receptor mu 1): partial agonist; mechanism of action; pKi 8.29; gpcr
